Organism: Drosophila melanogaster
Source: Gene Ontology annotations
Aspect: biological process
Evidence codes: IBA biological aspect of ancestor; ISS sequence or structural similarity; TAS traceable author statement

Genes annotated directly (2):
- CG10340 (uncharacterized protein): involved in, TAS PMID:10386611; ISS; IBA
- CG11699 (uncharacterized protein): involved in, ISS

Genes annotated directly: involved in, ISS; IBA (4):
- CG34117 (uncharacterized protein)
- CG5131 (uncharacterized protein)
- CG7506 (uncharacterized protein)
- l(2)k14505 (lethal (2) k14505)

GO term: mitochondrial proton-transporting ATP synthase complex assembly
The aggregation, arrangement and bonding together of a proton-transporting ATP synthase in the mitochondrial inner membrane.
Identifier: GO:0033615
Parent terms: is a mitochondrial respiratory chain complex assembly; is a proton-transporting ATP synthase complex assembly
